microRNA set: hyaluronic acid binding (GO:0005540)
Species: Mus musculus
Database: miEAA, GO Annotations indirect mature

microRNAs (25):
mmu-miR-1195, mmu-miR-1199-5p, mmu-miR-1930-5p, mmu-miR-199a-5p, mmu-miR-3065-5p, mmu-miR-3069-5p, mmu-miR-3082-5p, mmu-miR-3089-5p, mmu-miR-337-3p, mmu-miR-34a-5p, mmu-miR-34b-5p, mmu-miR-34c-5p, mmu-miR-374b-5p, mmu-miR-375-3p, mmu-miR-449a-5p, mmu-miR-449b, mmu-miR-449c-5p, mmu-miR-466l-3p, mmu-miR-5098, mmu-miR-590-3p, mmu-miR-665-3p, mmu-miR-690, mmu-miR-743a-3p, mmu-miR-743b-3p, mmu-miR-804
